Organism: Mus musculus
Source: miEAA, miRTarBase mature

microRNAs (6):
- mmu-miR-342-3p
- mmu-miR-5101
- mmu-miR-5119
- mmu-miR-543-3p
- mmu-miR-669b-5p
- mmu-miR-881-3p

microRNA set: Wdr43
